Gene set: PMC2373983__F1
Species: Homo sapiens
Database: Harmonizome dataset PFOCR Pathway Figure Associations 2023
Description: Human T-Cell Leukemia Virus Type 1 Blunts Signaling by Interferon Alpha (Pathway Figure Optical Character Recognition, )
Study: PMC2373983
Link: https://pfocr.wikipathways.org/figures/PMC2373983__F1.html
Set type: pathway

Genes (7):
GBP1, IFNAR1, IFNAR2, IRF1, IRF9, ISG15, STAT2
